arthropathy
Saccharomyces cerevisiae S288C, Alliance of Genome Resources disease annotations

A bone disease that is located in the joint.

Identifier: DOID:381
Synonyms: arthropathies; arthroses; Arthrosis; Infectious arthropathy; Joint Disease; joint diseases
Parent terms: is a bone disease; is a bone inflammation disease
Child terms with annotated genes: arthrogryposis multiplex congenita (12); hereditary arterial and articular multiple calcification syndrome (4); Frank-Ter Haar syndrome (1); spondyloarthropathy (9); ankylosis (5); arthritis (81); Joint Instability (3); Crystal Arthropathies (4); Contracture (7)
Evidence codes: IEA electronic annotation

Associated genes (4):
- ATG8 (ubiquitin-like protein ATG8): marker via orthology, IEA based on Map1lc3a (Rno)
- TOR1 (phosphatidylinositol kinase-related protein kinase TOR1): implicated via orthology, IEA based on Mtor (Rno)
- TOR2 (phosphatidylinositol kinase-related protein kinase TOR2): implicated via orthology, IEA based on Mtor (Rno)
- VPS30 (beclin 1): marker via orthology, IEA based on Becn1 (Rno)

Further genes annotated to more specific terms (99):
- SMF3 (putative divalent metal ion transporter SMF3)
- CTS2 (putative chitinase)
- SAS3 (histone acetyltransferase)
- SSA2 (Hsp70 family chaperone SSA2)
- STE24 (zinc metalloprotease)
- KSS1 (mitogen-activated serine/threonine-protein kinase KSS1)
- TDH2 (glyceraldehyde-3-phosphate dehydrogenase (phosphorylating) TDH2)
- SSA1 (Hsp70 family ATPase SSA1)
- FUS3 (mitogen-activated serine/threonine-protein kinase FUS3)
- ADE17 (bifunctional phosphoribosylaminoimidazolecarboxamide formyltransferase/IMP cyclohydrolase ADE17)
- KAR2 (Hsp70 family ATPase KAR2)
- CCH1 (calcium channel protein CCH1)
- PRS2 (ribose phosphate diphosphokinase subunit PRS2)
- HEM13 (coproporphyrinogen oxidase)
- GLR1 (glutathione-disulfide reductase GLR1)
- MUS81 (Mus81p)
- BNA3 (kynurenine--oxoglutarate transaminase)
- ACT1 (actin)
- PGI1 (glucose-6-phosphate isomerase)
- ADE16 (bifunctional phosphoribosylaminoimidazolecarboxamide formyltransferase/IMP cyclohydrolase ADE16)
- URA1 (dihydroorotate dehydrogenase)
- SSC1 (Hsp70 family ATPase SSC1)
- HSP60 (chaperone ATPase HSP60)
- SSE1 (adenyl-nucleotide exchange factor SSE1)
- BCK1 (mitogen-activated protein kinase kinase kinase BCK1)
- RPS6B (40S ribosomal protein eS6 RPS6B)
- THO2 (Tho2p)
- CTH1 (putative mRNA-binding protein CTH1)
- CDC21 (thymidylate synthase)
- VPS33 (tethering complex ATP-binding subunit VPS33)
- SOD2 (superoxide dismutase SOD2)
- SNT1 (Snt1p)
- ECM5 (Ecm5p)
- NUP82 (linker nucleoporin NUP82)
- ECO1 (Eco1p)
- BPT1 (ATP-binding cassette bilirubin transporter BPT1)
- YCF1 (ATP-binding cassette glutathione S-conjugate transporter YCF1)
- DGA1 (diacylglycerol O-acyltransferase)
- GCN5 (histone acetyltransferase GCN5)
- CCC2 (Cu(2+)-transporting P-type ATPase CCC2)
- FMP30 (N-acetylphosphatidylethanolamine-hydrolyzing phospholipase D)
- TEF2 (translation elongation factor EF-1 alpha)
- TDH1 (glyceraldehyde-3-phosphate dehydrogenase (phosphorylating) TDH1)
- NPP2 (nucleotide diphosphatase/phosphodiesterase NPP2)
- PRE3 (proteasome core particle subunit beta 1)
- UBA1 (E1 ubiquitin-activating protein UBA1)
- HMX1 (Hmx1p)
- TIS11 (Tis11p)
- SSE2 (adenyl-nucleotide exchange factor SSE2)
- SAH1 (adenosylhomocysteinase)
- MYO1 (myosin 1)
- SMF1 (divalent metal ion transporter SMF1)
- ECM10 (Hsp70 family ATPase ECM10)
- COP1 (coatomer subunit alpha)
- YPR003C (uncharacterized protein)
- MLC1 (Mlc1p)
- JHD2 (histone demethylase)
- RAD10 (DNA repair protein RAD10)
- HAM1 (nucleoside triphosphate pyrophosphohydrolase HAM1)
- NHP6A (high-mobility group nucleosome-binding protein)
- RAD3 (TFIIH/NER complex ATP-dependent 5'-3' DNA helicase subunit RAD3)
- RGD2 (GTPase-activating protein RGD2)
- SSA4 (Hsp70 family chaperone SSA4)
- SCH9 (serine/threonine protein kinase SCH9)
- RPS6A (40S ribosomal protein eS6 RPS6A)
- HRD1 (E3 ubiquitin-protein ligase HRD1)
- ADP1 (putative ATP-dependent permease ADP1)
- TPM1 (tropomyosin TPM1)
- IRE1 (bifunctional endoribonuclease/protein kinase IRE1)
- VPS1 (dynamin-like GTPase VPS1)
- PRS3 (ribose phosphate diphosphokinase subunit PRS3)
- ADO1 (adenosine kinase)
- BEM1 (phosphatidylinositol-3-phosphate-binding protein BEM1)
- YVC1 (Yvc1p)
- TEF1 (translation elongation factor EF-1 alpha)
- GTT2 (glutathione transferase GTT2)
- TDH3 (glyceraldehyde-3-phosphate dehydrogenase (phosphorylating) TDH3)
- HSP82 (Hsp90 family chaperone HSP82)
- SCY1 (Scy1p)
- PTP1 (tyrosine protein phosphatase PTP1)
- MET13 (methylenetetrahydrofolate reductase (NAD(P)H) MET13)
- SMF2 (divalent metal ion transporter SMF2)
- GLE1 (nucleoporin GLE1)
- ATP16 (F1F0 ATP synthase subunit delta)
- FUN26 (nucleoside transmembrane transporter FUN26)
- SOD1 (superoxide dismutase SOD1)
- HSC82 (Hsp90 family chaperone HSC82)
- MET12 (methylenetetrahydrofolate reductase (NAD(P)H) MET12)
- NOP13 (Nop13p)
- MSS4 (1-phosphatidylinositol-4-phosphate 5-kinase)
- NSR1 (Nsr1p)
- FAT1 (long-chain fatty acid transporter FAT1)
- PRS4 (ribose phosphate diphosphokinase subunit PRS4)
- BNI4 (Bni4p)
- NPP1 (nucleotide diphosphatase/phosphodiesterase NPP1)
- ABF2 (DNA-binding protein ABF2)
- SEC15 (Rab GTPase-binding exocyst subunit SEC15)
- SSA3 (Hsp70 family ATPase SSA3)
- SBA1 (Hsp90 cochaperone SBA1)
